GO0051894 positive regulation of focal adhesion assembly
Homo sapiens, miEAA, miRWalk GO mature

microRNAs (58):
- hsa-miR-383-5p
- hsa-miR-155-5p
- hsa-miR-520h
- hsa-miR-147a
- hsa-miR-20a-5p
- hsa-miR-32-5p
- hsa-miR-145-5p
- hsa-miR-330-3p
- hsa-miR-335-5p
- hsa-miR-124-3p
- hsa-miR-200c-3p
- hsa-miR-93-5p
- hsa-miR-372-3p
- hsa-miR-373-3p
- hsa-miR-503-5p
- hsa-miR-195-5p
- hsa-miR-31-5p
- hsa-miR-34a-5p
- hsa-miR-15b-5p
- hsa-miR-34b-3p
- hsa-miR-126-3p
- hsa-miR-125a-5p
- hsa-miR-24-3p
- hsa-miR-106b-5p
- hsa-miR-302d-3p
- hsa-miR-520g-3p
- hsa-miR-361-5p
- hsa-miR-29c-3p
- hsa-miR-324-5p
- hsa-miR-134-5p
- hsa-miR-19b-1-5p
- hsa-miR-18a-5p
- hsa-miR-106a-5p
- hsa-miR-320a-3p
- hsa-miR-200a-3p
- hsa-miR-150-5p
- hsa-miR-200b-3p
- hsa-miR-20b-5p
- hsa-miR-186-5p
- hsa-miR-1-3p
- hsa-miR-15a-5p
- hsa-miR-101-3p
- hsa-miR-16-5p
- hsa-miR-504-5p
- hsa-miR-29b-3p
- hsa-miR-205-5p
- hsa-miR-9-5p
- hsa-miR-34b-5p
- hsa-miR-378a-3p
- hsa-miR-193b-3p
- hsa-miR-328-3p
- hsa-miR-21-5p
- hsa-miR-17-5p
- hsa-miR-26b-5p
- hsa-miR-133a-3p
- hsa-miR-424-5p
- hsa-miR-140-5p
- hsa-miR-107
